# positive regulation of ubiquitin protein ligase activity (GO:1904668)

Organism: Rattus norvegicus
Source: miEAA, GO Annotations indirect mature

microRNAs (9):
rno-miR-132-3p, rno-miR-144-3p, rno-miR-21-3p, rno-miR-21-5p, rno-miR-212-3p, rno-miR-216a-5p, rno-miR-26a-5p, rno-miR-26b-5p, rno-miR-351-5p
